Gene set: cell part morphogenesis (GO:0032990)
Species: Caenorhabditis elegans
Database: WormEnrichr library GO Biological Process GeneRIF
Set type: genes linked to the term through PubMed papers that mention both

Genes (58):
anc-1, tra-1, hif-1, unc-5, dpl-1, fbf-2, egl-5, par-6, ubc-18, lin-35, abi-1, unc-40, hbl-1, dlc-1, taf-4, magi-1, lin-39, unc-6, let-418, vab-3, ssu-1, lin-5, egl-30, cdc-37, med-2,
spr-1, mig-10, gpr-2, vpr-1, rnf-5, smp-1, fog-1, unc-84, cacn-1, mls-2, fbf-1, cyd-1, spon-1, lect-2, slt-1, rpm-1, cdc-25.1, set-2, hlh-16, dlk-1, efl-1, lin-4, sup-37, sym-1, hpl-1,
act-2, med-1, mab-5, plx-1, nhr-67, eya-1, gpr-1, mnr-1
